Organism: Gallus gallus
Source: Gene Ontology annotations
Aspect: biological process
Evidence codes: IEA electronic annotation

Genes annotated directly (2):
- ATP13A3 (ATPase 13A3): involved in, IEA
- ATP13A4 (ATPase 13A4): involved in, IEA

GO term: putrescine transport
The directed movement of putrescine into, out of or within a cell, or between cells, by means of some agent such as a transporter or pore. Putrescine is 1,4-diaminobutane, the polyamine formed by decarboxylation of ornithine and the metabolic precursor of spermidine and spermine.
Identifier: GO:0015847
Parent terms: is a polyamine transport
